# GTPase-dependent fusogenic activity

Organism: Rattus norvegicus
Source: Gene Ontology annotations
Aspect: molecular function
Evidence codes: IEA electronic annotation; ISO sequence orthology; ISS sequence or structural similarity

A GTPase activity that mediates the joining of two lipid bilayers to form a single membrane.

Genes annotated directly (5):
- Atl1 (atlastin GTPase 1): enables, ISS; ISO
- Atl2 (atlastin GTPase 2): enables, ISO
- Atl3 (atlastin GTPase 3): enables, ISS; ISO
- Opa1 (OPA1, mitochondrial dynamin like GTPase): enables, ISS; ISO
- Anxa7 (annexin A7): enables, IEA; ISO

Identifier: GO:0140523
Synonyms: membrane fusion GTPase activity
Parent terms: is a GTPase activity; is a fusogenic activity
